hsa-miR-365
Homo sapiens, Harmonizome dataset TargetScan Predicted Nonconserved microRNA Targets

Link: http://www.targetscan.org/cgi-bin/targetscan/vert_70/targetscan.cgi?mirg=hsa-miR-365
Set type: microRNA
Association: target gene-microRNA associations predicted using nonconserved miRNA seed sequences
Measurement: association by computational motif search

Genes (238):
ZNF619, ZNF680, IP6K2, LRIT2, ZNF708, RBP1, DDX60L, DCDC2, HYLS1, TMEM106C, CEP57L1, GON7, BLTP3B, BSPRY, MAPK1, CSTF1, ZNF92, HDAC9, POLDIP3, ZNF493, RHEBL1, FAM3C, ZNF721, NSL1, GATB,
ZFP36, NLRP1, EP400, CELF1, PRUNE2, AKAP19, DFFB, CYP2C9, ADD3, SLC43A3, KLB, SYPL1, CPT2, SGTB, DIP2C, SSTR2, TBCEL, NEK2, ABAT, MCOLN2, SP140, FCRL1, GADL1, RBM11, PLEKHA7,
TSPYL6, CCNDBP1, LMBR1, USP22, LPAR5, CYP24A1, RGS20, BMP1, TEX19, UBAC2, TBP, ERMN, NKX2-1, WDR90, TOMM34, SDR42E1, TRAM1, DDX51, ZBTB41, ZNF829, GFRA4, LOC100506388, FMN2, ZNF483, EHD2,
ITGAD, RUBCNL, PKHD1, ZNF337, HSF2BP, HTR1F, ZNF782, LSM8, PAPLN, NSRP1, ZNF268, ACVRL1, PAM, RAB27A, TMEM106B, CEP44, METTL21A, CEP55, MACC1, DISC1, EPHA10, IRX2, NCR3LG1, PKDREJ, GPALPP1,
CCNG1, KCNN3, ZNF470, NUBP1, PARK7, IRF8, GBP5, CEP170B, ST3GAL1, ZNF90, PDE4DIP, IL7, GAA, TGFB3, OGFOD3, LCP2, ERCC6, RASGRP3, TMEM109, HNRNPA3, MYD88, PPDPFL, CBR1, DNAJB2, TEC,
ABHD10, RGS9BP, SLC46A3, RUFY2, KLC1, STARD4, PARP9, ZNF554, NOLC1, PDAP1, MS4A6A, ZXDA, MTM1, PRKCI, SLC30A9, TRIM4, GOLM2, COMMD5, MYRIP, RHOBTB1, CHM, OSGIN2, TRERF1, COQ7, CGREF1,
PRMT6, SPOP, HEATR6, IGSF5, GLIPR1L2, ACTR8, TM2D2, SRPK1, TYRP1, ASF1A, HS3ST1, SRP72, CABS1, COL16A1, ZMPSTE24, LCT, ING5, NUDT3, DYNLL1, ZNF43, CLHC1, PIK3R3, SENP5, RPS10-NUDT3, FAM149B1,
TMC5, PRDM10, PCNP, ZBTB24, MMP3, TCHP, ATXN3, ZNF454, CDC14A, KIF5C, PLTP, GLYATL3, COMMD9, TANGO6, LAMP2, MCTP2, PIGA, ZKSCAN3, LUC7L2, NFIL3, MSL3, PDP1, STARD9, RNF182, PCMTD2,
CEP164, VPS13B, GPR84, CDKN1A, PIGK, BAX, ENPP1, ORMDL1, HSF5, BPTF, RDH11, CPQ, PRSS21, ZNF280D, TOP2A, IL6, SORCS3, RBP5, ZFR, PRORP, IL1A, MGA, MUC20, TPR, HDHD2,
CDAN1, SNRNP48, TXLNA, ARHGAP12, SETX, SLC35A5, ZNF682, P2RY1, INTS14, RABL2A, LARS1, TCAF2, MDGA2
